Set: 184A1N4 (part 2 of 2)
Species: Homo sapiens
Database: Harmonizome dataset Heiser et al., PNAS, 2011 Cell Line Gene Expression Profiles
Description: The 184A1N4 and 184B5 cell lines are nontumorigenic cell lines derived from primary cultures of HMECs that were immortalized with benzo(a)pyrene. (BRENDA Tissue and Enzyme Source Ontology, BTO_0002179)
Set type: cell line
Association: gene-cell line associations by differential expression of gene across cell lines
Measurement: gene expression by microarray

High expression, continued:
FHL2, VPS53, ZNF655, MMP14, BNIP2, ARL4C, HSD3B2, F2RL2, UNC13C, PLAC9, PTGFRN, XCL2, FOXE3, LAMA1, SLC27A3, HMGB4, RIPK4, TDRD10, SLC11A1, STK24, TGFB1I1, NICN1, ITGB3BP, CERT1, FNDC4,
TTN, KLF5, JOSD2, GSS, PLEK2, VAMP3, KCNS2, GRK1, CYP27C1, ATXN10, TUSC3, AMOTL1, RTL1, CD1E, ACAA2, OSCAR, HOXA4, WDR18, ELOA3P, ADAMTSL5, MRRF, RIMBP2, CSRP2, FBXO22, ZBTB4,
CNTNAP3B, ERMAP, IGLV2-11, FAABTP, OR5T1, CSPG4, GPR149, BTBD3, SALL1, ADD1, CEL, ZDHHC6, IGHA1, FCRL6, CDKL2, RPS26, HSPB2, EIF5A, FASTKD2, COMMD4, MME, ACY1, LANCL1, LRP4, USP15,
SATL1, RPTN, TNNI1, TRPC1, QRFP, CYP2C18, TNFRSF21, UBE2D3, EPHA3, ACOT7, HS3ST1, DHX32, ZNF182, ZNF784, DHRSX, PRM1, FMO2, TUBG2, TLCD3A, ATP5F1E, RPS15A, PCDHA7, OVOL2, PLCL2, TRPM3,
TBC1D8, P4HA2, GNG2, PTPN1, IFI16, CALHM4, OR1F1, KRTAP10-7, PABPC4, TGM2, TTLL13, ACTA1, KRTAP20-1, GCNT7, PTPN14, KIAA1143, COL4A1, ANKRD18A, DDN, DEFB115, FHIT, GMPR2, OR2C3, RPL28, FBXO2,
C5AR1, OR51S1, RHOG, TTLL9, TNIK, SIX3, PSCA, ARMCX2, NALCN, GAL3ST4, PIGG, HPD, PRAMEF6, THYN1, ATF4, YBX1, PPP4R2, APBB2, FBXW4, PTPN9, PLA2G4A, VAV2, LUZP1, ENTPD7, RNF215,
SPINK2, SRPX2, SOX6, SRRM1, STK36, RPS16, SNTG2, LRIG3, GJB3, PTPRQ, VPS4B, SMR3B, OSBPL3, CD109, GPR161, AAK1, ANKRD20A4P, MYO15B, PRICKLE1, FRMD6, EML2, GSTO1, LRRK1, SMCP, RIN2,
FRAS1, NUDT18, INTS6, PRAMEF10, NECTIN1, ST3GAL4, COL25A1, PRH1, DYRK1B, ZFP36L1, USP48, GNAT3, LARP6, MYH15, ROM1, UGT1A1, ALOX12, DRD5P2, PTPN5, PDGFC, OR10A5, CD59, IRS4, CASP14, JAZF1,
PFN4, RSPH10B, CHIC1, ABCG5, MID1, FTSJ1, KRTAP5-10, OR11K1P, RCCD1, CYP2W1, VCX3A, SHROOM4, CDKN1A, ARHGEF1, IL3RA, OR7E85P, DNAJC16, GALNT1, SVIL, THSD7B, PDE4C, PRRG1, MVP, A3GALT2, TNFRSF25,
ZNF462, SLC30A1, RTL3, FAM107A, S100B, NR3C1, DFFB, TUBA3C, LYPLA2, MT1H, OR2T33, IRX4, CPLX2, TJP1, ANP32D, CD79A, SLIT3, OR5H6, FEZF2, FSTL5, RNASEH2B, RPS6KA2, SLCO2A1, CARD10, EFEMP1,
TUBA3E, NANP, RAB3GAP1, CFAP263, STRC, DPYSL3, CIC, ZNF589, PRNP, IFNA1, OR10R3P, DPRX, SCML4, DRD4, RAB39B, RNASE7, MED15, CHMP4B, TRIM5, IGFBP7, VEGFC, PLEKHG1, SHMT1, YWHAQ, BCAR1,
CSTA, ZNF197, ITGB8, IGLV2-33, MAP2K5, SYNPO, IL13, ELP3, BCAP29, PSD3, IFT74, SEMA3C, MRC2, FGF7, PLA2G2D, FAM53B, TLR3, CCRL2, ARL15, SYCN, ZNF365, TMT1A, FHAD1, HTR3D, ATP10B,
HSPA4L, ATP5F1A, RBMS2, IMPACT, ANKRD29, GJC1, PNPO, QPCT, MED16, IRS1, PFN3, KCNG4, PHC1, DCTD, OR11G2, NFIL3, TRIM43, GIPC1, LAIR1, NMNAT2, STEAP3, XAGE2, CAPNS1, ETFB, LCE3B,
RPL23A, ASGR2, KCNA3, PDZK1, DYNC1I1, ANKRD35, OCM, EIF1AX, ANP32CP, UBE2Q2, NUDT22, PTCD2, CRYBA4, TTC28, LCN8, CD276, DBT, DSG2, ELOA3BP, LIMK2, FZR1, CLIC5, MPV17, NEUROD1, GPRC5A,
ENO1, RPL3, FBXO44, SERPIND1, ADAM33, BTG2, INTS9, TINAGL1, NUDT14, PRKD1, RTL8C, ACTG1, TIMM22, SEMA3F, NDUFAF1, CFHR4, LMNA, GALK2, ZNF628, TRIM71, CPOX, AFAP1L1, PARP3, DNAJC8, IL1RN,
EEF1B2, LETM2, KIF3C, CYP3A7, NHS, BCL2L1, GBP6, BECN1, IL4R, RAB42, ARL4A, PLCE1, COPS2, CLIP4, NSMCE1, POLR2E, ALPI, TMSB10, COL20A1, PAK2, SLCO3A1, RAP2B, GGN, NME5, IL1B,
LAMB3, CAPG, JPH2, HPCAL1, ABCA5, GJB2, GTF2H1, KLHL2, DNAAF11, KCNK17, OR5H14, ACVR1, CYP2A7, RBBP9, FRYL, IL6R, CD300E, LMO2, INPP4B, ELOVL1, NEDD8, MECR, IGLV4-69, FAT3, SKAP2,
FSCN1, EXOC1, BICD1, DIRC1, NXF2, APBB1, RHOC, HBA1, CAPZA3, PLEKHM2, ERC1, DIRAS2, PLEKHA5, TTC23, MANBAL, SLK, FCER1G, RBM7, FAM27C, FKBP11, IRX2, TCN2, NPEPPS, MICAL3, TAS2R38,
HLCS, MIER1, CPN1, PCLO, OR5M3, SLC71A3P, OTOA, ITGB6, TSPAN32, OR1D2, ADGRE2, BICD2, ELN, STK10, SMNDC1, LRRC10, POFUT4, FAM47A, SCGB1D1, LRRC38, MBNL3, ZNF654, WFDC10B, USP31, FKBP8,
CREB3L3, LCE3E, LMOD3, TRAPPC3, IL17A, FDPS, PCNX1, KLF6, LILRB4, UQCRC1, CNOT7, CLTRN, CRYZ, ARL8B, ATP5MC3, MVD, CCDC80, MAMDC4, SAMM50, RAD50, HUWE1, PEPD, HNF1B, TRIM73, FAM76A,
MUC8, CYB5B, SIRT7, CFAP184, CHURC1, RPLP1, CC2D1B, LCAT, MINK1, SLC35E4, IGLV1-36, PKIG, RPL26, SLC16A11, TTC16, LZTFL1, CAMK2D, RPL12, BCAR3, IGKC, CEBPB, GNG8, TSC22D3, OR5AR1, NDE1,
EBF2, ADAM32, CRTAP, MNT, MYO5A, CRIPAK, AURKAIP1, KPRP, KRTAP10-12, PRR9, CALD1, SGTB, ELF4, SH2D3A, THAP4, NR1I2, NDST1, GCSH, DNAH17, TMEM63C, NUDT13, KRTAP4-9, GADD45B, OR2Y1, MGAT5B,
WDR13, CAV2, MYCBPAP, SOX15, PBLD, OR4E2, SNRPG, SETDB2, GSX2, TUBA1B, CEPT1, AP1S1, FMNL2, PRG3, EDEM1, DEFB126, SEMG1, RXRA, STOM, SPATA7, CCDC33, VCX2, CDS1, RIT2, PODNL1,
TPST2, RUFY3, IFNA8, MST1R, HLA-DOB, TMEM50A, PHYHIP, AHCY, PLA2G1B, ETAA1, SPACA3, RPS15, KLF4, TPP1, CCNG2, IGFALS, DENND1A, HNRNPL, BEX3, OR1L4, CCDC122, STARD13, HS3ST6, TUBB6, VN2R1P,
RIOK3, SLC39A14, PHF24, TWF1, TAX1BP3, RPL7A, RBBP8, SEC11A, UROD, PPP1R14A, SCHIP1, PPY2P, MIPEP, GAPDH, PROC, OR2T12, TGIF1, XAGE5, FAM27E3, XKR8, RPS3, CALCOCO1, USP35, KRTAP10-8, MYH13,
TCEAL8, ACTR2, KRTAP12-2, CCR2, ACTN1, NCOA4, SLC7A11, EIF1, RNH1, CALN1, TSPAN4, ING4, GNG12, RPL21, MAGEA9, NPM2, SPTLC1, PCSK1N, SCNN1A, RPL9P7, SATB2, FABP5, METAP1, OR2H2, DOHH,
ATRX, MED25, SPIRE1, SCD, VPS26A, GNRH2, SH3BGRL, GRIK5, TBC1D20, ZC3H12A, TEX2, NEK9, PLA2G4E, HAP1, HELZ, STXBP2, UBE2H, USP19, FBXO25, KLC1, NT5C, PLP2, UFM1, NDUFC1, NOB1,
SLC44A1, MYL3, ASB15, MARVELD1, EIF4G3, MYH2, SPAG11B, DPY19L1, TMSB4X, SPIN2B, RFESD, NFS1, FAM9B, SUCLA2, ATP6V1E1, RPS6KA6, KRTAP19-5, HPSE, ZNF219, RP1L1, CCDC74A, CDH3, RBX1, MYH9, BLTP1,
TTTY9A, AKR1B1, TEX28P1, RPE, SYT15, TLE4, CD300LF, SCRT2, ESRRA, VIPR1, OC90, EIF4E2, MAGEE1, PPA2, SLC25A1, MMS19, WASF3, NANOGP8, TOLLIP, DNAJB12, ARHGAP26, PRELID3B, RBM8A, ZFP36L2, CSNK2A1,
PGBD4, SACK1G, AMHR2, ZHX3, ZFY, OR2A2, KRTAP21-1, OR5D3, OR51L1, KRT84, ZBTB38, ARHGDIA, PRDM7, GSTP1, EPHA2, SGCB, PRND, CNOT12, IGKV1D-42, TP53BP1, NUBPL, SUMO1, MGST1, MYH10, MRPL10,
KRT38, CD1D, CHRNA4, IGLV4-3, MEIS2, KLK1, SMARCAL1, ZSWIM6, PPP2R2A, CHST3, NHSL3, MRFAP1, TPI1, HYCC1, MBP, POLI, YWHAE, SSX9P, ZRANB3, LAMC1, IRAK1BP1, NANOS3, BMAL2, ENG, ACSM2B,
SLC16A1, S100A14, OR2M2, PSMA8

Low expression (879):
KCTD20, FUCA2, ECT2, ZFP30, PHC3, E2F3, UBE2J1, PHIP, TBC1D22B, MAPKAPK5, TBCC, SBNO1, NUDT3, RANBP9, GOLGA3, PRKAB1, EIF2B1, RXFP2, MAD2L1BP, PGM3, ZNF529, PGAM5, NUP153, ANAPC5, BRAP,
ABCF1, ZNF566, CENPQ, DVL3, PRDM4, ZNF8, ZBTB2, DDX55, TMED2, RAB35, MIA2, ZNF84, ABT1, PPP2R5D, MFN1, ZNF26, POLE, ZNF184, SLC46A3, KNTC1, GIT2, MED13L, ZNF420, AHI1, ZNF160,
ZNF136, MRPL42, RFC5, POLR2H, SLC7A13, MPHOSPH9, ZCCHC8, SART3, DTNBP1, CRY1, CLEC4C, CAGE1, ABCF3, TPCN1, UBR2, ZNF318, ZNF266, MDC1, LRIT1, ZNF530, TMPO, RASA2, FBXO40, YIPF3, SMAP1,
PDIK1L, KRTAP19-4, GLYAT, ZNF695, NR2C1, SRPK1, MAN2A2, SLC22A10, ABCC5, KRTAP12-1, PYGO2, ZNF10, ZNF441, PWP1, SKIL, LY6G5B, ALG3, LATS1, DDX54, ZNF83, VPS33A, CDC5L, ACTL6A, KPNA5, CHFR,
REPS1, CDYL, TM6SF1, TMEM116, ZNF639, ATP6V0B, CCR6, RSRC2, RAD21, MAPK14, ZSCAN16, IL24, ZNF607, SNX14, MS4A6E, WRNIP1, LRIG1, ZNF256, NFYA, RIC8B, CAMKK2, CNTN4, FBXO21, ATF7IP, PHF1,
TMEM41A, ZNF790, ABCC13, RNF10, CLCN2, MEA1, NPY6RP, JTB, NPFFR2, KLHDC3, ZNF544, EIF2B5, NOC4L, GAS2L3, SSR1, TCF19, ZNF468, HSPB3, HSP90AB1, LIN9, LRRC8B, FBXO5, ARMC3, YPEL1, ATXN2,
CILK1, OR8B8, FAM133A, TAS2R9, ZFAND3, TMEM63A, ZNF28, ICOS, TCHP, TAF11, GIMAP2, NVL, TBP, TLCD1, ZNF570, ZNF451, SYNJ2, SERPINB1, ZNF701, H1-5, ZNF274, FBXW8, ARRB1, GC, GABPAP1,
KERA, SLC17A5, AFG1L, CDKAL1, SLC5A6, ORAI1, RIPK1, EIF4G1, PPIL1, OR5AN1, DELEC1, SNX3, ZNF551, ZNF239, DTL, DIABLO, USP13, PRKAR2B, PCMT1, GPR52, ZNF200, CDC40, NEU1, POLR1C, OR11H6,
OR1A2, FXR1, NUP43, CLIP1, EP400, SPINT4, CLEC12A, TBC1D7, OR4X2, COLEC10, POLR1H, KLF11, LTV1, PIK3CA, PATZ1, USP30, ZNF616, NUP210, ACOT2, ZNF345, NOTCH3, SEC63, ZNF140, REPIN1, XPO5,
DEPDC4, ZNF605, ZNF571, RAD51, ESX1, TLR7, ZNF664, HECA, MRPL47, BSPRY, NR1H4, RSPH14, RNF34, MAN1A1, DICER1, ACOT1, ADAM18, BAHD1, LAGE3, TTC13, PTPRJ, UNG, PSMD9, DDX51, FAM20B,
NXT2, SP2, SIAH2, CASP8AP2, DCN, WNK3, TEX15, PRUNE1, SEMA6A, STK40, PCCB, RGS22, RAPGEF4, OR1S1, CIDEB, PAQR4, ATG5, POLR3B, SPO11, RGL2, MCM3, MYH3, HACE1, YIF1B, ZNF20,
NQO2, OGFOD2, TXNRD1, PC, UBE2D4, SCAMP3, HBS1L, OR2K2, TAPBP, UBE2T, LYZ, APOH, ALKBH2, PSMB1, RBBP5, AKR1D1, FBXO9, SLC60A2, CMTM8, SLC26A7, DDX59, RABIF, EEF1E1, MYADM, ZNF433,
ILF2, DUS1L, ZDHHC17, CHKA, ZNF440, ATAD2, KATNA1, PCDHB10, COQ3, ZNF563, ZNF718, RFC4, PAPOLA, RARS2, ARL1, GPR21, GTPBP2, ENPP4, ZNF567, CAPS2, ZFP3, SLC16A14, GKN2, BRI3BP, SLC25A10,
ADGRL1, P2RX4, GALK1, NTS, MTCH1, MBOAT1, SLC16A6, TUBD1, RNF130, ENPP2, DHX37, EXOC6, TAF5L, TBC1D15, USP7, ZNF367, TTC17, TMOD1, SORT1, TENT5D, PSMG3, MED23, ZNF678, IL5, OTUD6A,
GRIN2B, CIT, RNF182, ZNF606, ARMC2, RANBP17, GLO1, GALNT13, KLHL1, RWDD2A, ANKS1A, ZNF569, VPS72, CCDC117, JARID2, CREM, NCKAP1L, IQSEC1, ASF1A, CCNE2, DNAJC19, THOC6, H4C1, SNX9, TMEM106C,
TMEM65, GRB10, SERPINB10, ALX1, TBC1D9B, FZD4, ANXA6, MAP3K3, GCAT, CDKL3, MTFR1, TRRAP, EXO1, SPAM1, LRRC19, HSF2, PDE8B, TBL1X, GPR101, PCP4, PLA2G4C, H2BC5, INTS7, MRPL14, ZNF558,
GCNT2, NPPA, ZNF14, HSPA1A, OCA2, IRF2BP1, CUTC, CHPT1, IRAK3, SCGB2A1, ECHDC3, RAD9A, ATP2A2, RNGTT, SLC39A11, ZNF442, ZNF540, AFDN, ZNF75A, DACH1, ZNF260, STRBP, GPR141, APPL2, PPP2R5A,
TYW2, ZNF568, VASH2, FBXL14, OR56A1, TGOLN2, PPARGC1A, ZFP28, RAB23, ZNF670, CTCF, SFT2D1, SRF, ISG20L2, CLEC3A, ASCL4, FN3K, CCDC126, OR6C1, TMED4, HPDL, ZMIZ2, CRISPLD2, KCNH8, VTA1,
ERP29, MOAP1, ATG16L1, LIN54, UBL4A, FAM107B, SENP2, RIBC2, SENP6, PGLYRP2, STK38, MTMR12, ZNF771, ZBTB11, FLOT1, SERPINA9, MED30, CCNC, SLURP1, FOXP4, ZPLD1, KCNK18, TTC14, TRAM2, MYLIP,
TARBP1, ZNF76, ZNF573, PCBD1, DEFB128, GUCY2C, DPAGT1, FLT3, NFKBIZ, NFKBIE, TRAF5, HBE1, USF1, GTPBP1, BTBD9, TUBGCP2, LRRC14, MAP3K7, ELL3, WSB2, OR4X1, ZNF625, GNPTAB, GPR160, SLC25A40,
SLC12A2, FGFR4, HLA-DRA, RECQL4, SFT2D3, MTF2, TULP4, ULK3, NIPA1, DGKD, LRRC17, RASGRF2, TMEM74, PRP4K, B4GALT3, MAGEB3, MAPK9, GAB2, BARD1, UCP2, ZNF418, CADPS2, CRISP2, DNAJB13, RGMB,
E2F1, PDE6H, E2F8, SLC35B2, SLC12A7, PREB, SERAC1, E2F2, SERPINA7, LIG3, GOLT1A, SERTAD4, SCYL2, CNNM3, EPM2A, MCM9, PIWIL1, ZC3H3, CD34, POGZ, ZNF473, ADIPOR1, PHF3, AMDHD1, AMD1,
SNX8, SLC14A1, B3GALT1, LRRN3, KCNA10, CCHCR1, TAAR1, MDN1, ZNF44, H2BC6, CPA3, ST3GAL5, CDAN1, PSMD2, LRRC9, RPS6KC1, PON3, SLC15A4, ZYG11A, CLGN, ZNF583, UBE3B, FBXW12, DEFB127, CDC42EP1,
ENPP5, OR13D1, CRADD, KCNG3, COMMD5, MRPL13, TMEM37, KRT80, KSR2, NGRN, MYOM1, POLE2, POMT1, PCDHB4, ZNF331, GRHL1, OR5W2, GBA3, OR2A25, MSH6, IFITM1, ARL8A, RNF144A, MYB, TMEM147,
PAK1IP1, MSTN, PDE4B, POP5, RBM19, SLC22A1, CCL8, EPYC, MRPL18, WDR62, NAALADL2, ADHFE1, JMJD4, PCDHB2, NRF1, ARL9, NHERF1, TRIM24, SPAG17, ZNF320, OR4K13, ARRB2, ZNF594, RCVRN, CCDC47,
CDC50A, CANT1, OR52K1, PRIM2, UBE2G2, BMPR1B, FANCE, IRF2BP2, FIGNL1, ANGPT1, FA2H, NDST3, ZNF253, TSPAN33, TFPT, CER1, IL17RC, GBP5, IL17RB, TTPA, ZNF711, OR4D9, LRRC18, CXCR4, RPP25,
SOX2, MAPKAPK2, NLRP9, FOXK2, VNN1, GPBP1, MXD3, P2RY14, CUTA, RHEBL1, SHPRH, ZNF677, ADGRL2, TMEM14B, ASRGL1, AQP11, KNG1, SLC25A3, NARF, PDZD2, WNT8B, REV3L, TUBB1, DDR2, SLCO4C1,
SKAP1, MDM4, BAAT, CD2AP, NUF2, CCDC110, IL7, EVI2A, SPON2, TAS2R5, LINGO1, ACTR6, LRP2BP, ALAS1, ATP1A4, NR4A1, COG2, SELENBP1, PTPN22, TIAL1, RNF38, IL20, PIWIL4, TAS2R13, VPS28,
NOD2, HIVEP1, VSTM2A, PCSK6, SVOPL, STX5, TNRC6C, PRKG1, MRPS18A, CRTC2, SLC25A19, CDH8, CCDC38, PAK4, PDE7B, PTH2R, ALG6, PIP5K1B, ENO2, GALNT7, CYP7B1, ANKS1B, SELENOP, ZNF281, ZNF804A,
PRLR, XRCC2, CATSPER3, GCN1, ZMYND11, MUC15, UGT8, ZNF519, LRRN1, GUCY1A2, COG5, VN1R1, KCND1, CTXN1, SGCD, ING2, SYVN1, UBE2U, OVOL1, UBL4B, DDX25, TOPBP1, S100G, ZNF672, WASHC4,
ZNF750, MTO1, DUSP16, PUF60, MED19, GFRA1, HNMT, ABCA3, OR56B4, CNKSR2, ZNF443, ALPK2, ELAPOR2, NPHS2, ARG2, PEBP1, STC1, HTR2A, H2BC1, ZNF772, WDR53, ZNF493, U2AF1L4, PHEX, GUSB,
NLRC4, GRPR, ENOPH1, ZNF681, GDPD5, NGLY1, CYB5R2, DEK, BTN2A1, SNAP25, EPHB1, UBE2O, DCUN1D1, CLDN8, KRT23, STARD3, C1QTNF7, KRT39, PURB, AUTS2, ZNF45, EGF, TDRD1, IL6, SLC1A2,
ZNF235, USP46, DENND4B, ZDHHC14, QRSL1, IQUB, CHDH, GEM, WDSUB1, ZNF382, EGR3, MUCL1, PPP1R3C, ASB17, CLPTM1L, ATP6V1C2, LY96, MAP3K13, GOLPH3, RCN3, CHRM1, GMDS, SCUBE3, MAN2B1, CCDC125,
TMC5, SCYL3, ZNF3, ZNF610, PTGIS, ISCU, TIAM2, CTSS, CACNA2D1, OAS2, TENT5C, CTH, TAS2R3, ZNF665, ILDR1, ZNF534, NPLOC4, ATP8A1, CDR1, NOSTRIN, ETV6, HUNK, MX2, CRISP3, GTF3C4,
MAPT, RP1, BMF, GALNT14, SLC6A14, DTNA, GDPD1, USP28, GPLD1, NCAM2, LCTL, CACNG3, ERBB4, SLFN11, NFATC2, CALB2, PDK1, GMFG, CREB3L4, CA8, CCDC62, TMEM45B, ZNF875, FBP2, ALPL,
VCAN, FBP1, ADGRV1, PLAGL1
